# Hspa12a

Organism: Mus musculus
Source: miEAA, miRTarBase mature

microRNAs (6):
- mmu-miR-23b-3p
- mmu-miR-1955-3p
- mmu-miR-335-3p
- mmu-miR-23a-3p
- mmu-miR-15a-5p
- mmu-miR-301b-3p
